MP_ABNORMAL_GAMMA_DELTA_INTRAEPITHELIAL_T_CELL_MORPHOLOGY
Mus musculus, MSigDB 2026.2.Mm, Mammalian Phenotype Ontology

any structural anomaly of a gamma-delta T cell present in columnar epithelia such as in the gastrointestinal tract; intraepithelial T cells often have distinct developmental pathways and activation requirements

Exact source: MP:0008349

Members (17):
- Il2rg (interleukin 2 receptor, gamma chain)
- Cyrib (CYFIP related Rac1 interactor B)
- B2m (beta-2 microglobulin)
- Ccl25 (C-C motif chemokine ligand 25)
- Gpr18 (G protein-coupled receptor 18)
- Ptprc (protein tyrosine phosphatase receptor type C)
- Ccr10 (C-C motif chemokine receptor 10)
- Cd247 (CD247 antigen)
- Btnl1 (butyrophilin-like 1)
- Abcb1a (ATP-binding cassette, sub-family B member 1A)
- Ikzf1 (IKAROS family zinc finger 1)
- Il15ra (interleukin 15 receptor, alpha chain)
- Il2 (interleukin 2)
- Lck (lck proto-oncogene, Src family tyrosine kinase)
- Btnl6 (butyrophilin-like 6)
- Ccr9 (C-C motif chemokine receptor 9)
- Il15 (interleukin 15)
